microRNA set: central nervous system morphogenesis (GO:0021551)
Species: Homo sapiens
Database: miEAA, GO Annotations indirect mature

microRNAs (20):
hsa-let-7a-5p, hsa-let-7e-5p, hsa-miR-122-5p, hsa-miR-139-5p, hsa-miR-145-5p, hsa-miR-146a-5p, hsa-miR-146b-5p, hsa-miR-148a-3p, hsa-miR-148b-3p, hsa-miR-149-3p, hsa-miR-152-3p, hsa-miR-193a-3p, hsa-miR-19a-3p, hsa-miR-200b-3p, hsa-miR-22-3p, hsa-miR-221-3p, hsa-miR-302b-3p, hsa-miR-302d-3p, hsa-miR-34a-5p, hsa-miR-372-3p
